# maintenance of protein location in nucleus

Organism: Canis lupus familiaris
Source: Gene Ontology annotations
Aspect: biological process
Evidence codes: IEA electronic annotation

Any process in which a protein is maintained in the nucleus and prevented from moving elsewhere. These include sequestration within the nucleus, protein stabilization to prevent transport elsewhere and the active retrieval of proteins that escape the nucleus.

Genes annotated directly: involved in, IEA (8):
- A0A8I3N044
- A0A8I3S7W7
- ARL2BP (ADP ribosylation factor like GTPase 2 binding protein)
- SKP1 (S-phase kinase associated protein 1)
- SUPT7L (SPT7 like, STAGA complex subunit gamma)
- TAF3 (TATA-box binding protein associated factor 3)
- TAF8 (TATA-box binding protein associated factor 8)
- TOPORS (TOP1 binding arginine/serine rich protein, E3 ubiquitin ligase)

Further genes annotated to more specific terms (4):
SUN1, SP100, SYNE1, SUN2

Identifier: GO:0051457
Synonyms: maintenance of nuclear protein localization; maintenance of protein location in cell nucleus
Parent terms: is a maintenance of protein localization in organelle; part of protein localization to nucleus
Child terms with annotated genes: negative regulation of protein export from nucleus (1); nuclear matrix anchoring at nuclear membrane (3)
